# AKNA (AT-hook transcription factor)

Organism: Homo sapiens
Source: ChEA3 tissue library, ovary
Content: genes co-expressed with the factor in samples of this tissue

Co-expressed genes (300):
ITGAL, TMC8, NLRC3, PTK2B, NLRC5, SEPTIN1, DOCK8, MYO1G, ARHGAP45, STAB1, CORO1A, ZNF75A, SH2D3C, SASH3, CSF2RB, ITGB2, ARHGAP30, JAK3, CCDC88B, CCDC88C, PREX1, GMIP, DACT3, RASGRP2, TBC1D10C,
S1PR4, NOTCH1, GRK2, WDFY4, KMT2B, ZAP70, IKZF1, NAPSB, ATP2A3, D2HGDH, LIMD2, SEMA4D, FCGR2A, FMNL1, CYTH4, MAP4K1, IL2RB, KIF21B, NRROS, PTPRCAP, CYBC1, PGS1, KDM4B, TRBC1, GGA2,
CTB-133G6.1, HBA1, LCK, PRKD2, PSD4, ARHGAP4, SIPA1, STAT5A, JMJD7-PLA2G4B, CD22, DENND3, CCL21, RASAL3, NBEAL2, MAU2, ARHGAP9, BCL11B, GTPBP1, IGHA1, IRF8, ADCY7, CD37, LCP2, DOK3, CD3E,
INPP5D, VAV1, EHMT1, FERMT3, GRAP, ABTB1, MICAL1, LRRC25, RBM33, MYO9B, TECPR1, MMP9, ITGAX, CSK, PSTPIP1, MNT, KLHL6, TBC1D22A, PLCB2, SLC43A2, NCKAP1L, DBP, SIGLEC1, MEF2C, MAPK9,
DGKA, TAS1R3, NLRP1, KIAA0513, ST3GAL2, CD79B, MOB3A, ZNF710, TRAF3IP3, TNFRSF4, GP1BA, PLA2G2D, NCF4, TYMP, TAGAP, CD27, CD93, PRMT2IP, CORO7, CD79A, ARRB2, IFFO1, PIK3R5, ANKRD13D, SETD1B,
FGD2, H2BP1, OBSCN, MYO15B, TIFAB, RCSD1, FGR, SBF1, FEM1A, TLE3, PRF1, NCF1B, PIK3CD, VWF, PLXNB2, WDR74, RAPGEF1, MEF2D, VEGFB, RAC2, ADCY9, XYLT1, CHFR, DYSF, TLR9,
SCAND3, SLC22A20P, IGHG4, ALOX5, IGHG2, RARA, GAK, THEMIS2, HDAC5, RENBP, CTDP1, CREBBP, MPEG1, POU2F2, SGSH, CSF1R, LRP1, CTC1, HIVEP3, SDHAP2, TMC5, CARMIL2, CD4, ARHGEF1, PCSK7,
HDAC4, NUGGC, BAZ2A, ACAP1, HNRNPA1L3, TRIM41, PKD1P5, AC016739.2, PTPN7, PNPLA6, IGHV1-69, CBFA2T3, ITGB7, HK3, NHSL2, CICP27, WDR81, FTH1P2, CHST12, FCMR, IL21R, TIGIT, NFATC1, SHANK3, PLEKHO1,
ITGAM, TBC1D27P, IL16, PLEKHO2, DOCK2, MS4A1, TMEM127, UBAP1L, TNFRSF14, TMEM119, GIGYF1, KDM2B, GSE1, TRABD, UBA7, PCNX3, CD7, IGHA2, MYO1F, CD48, ZNF746, TRANK1, SPECC1L-ADORA2A, TNFRSF13C, SIGLEC14,
MRNIP, IGLL5, RIPOR2, RNF44, TRAC, CSKMT, HINT3, DOCK6, RNH1, CD300LF, AP000347.2, CD19, GGA1, CCL19, TNK2, AP1M1, FBLN2, SLC15A3, CELF2, ATG16L2, RP11-1212A22.1, PLEKHM1P1, NISCH, APLNR, SH3TC1,
AC233755.1, ZZEF1, OPRL1, DNHD1, KMT2D, PPP2R3B, KLF2, SH3BP2, ADGRA2, CACNA1H, CPNE5, PLA2G6, REXO1, CTDSP1, HES7, NGFR, CAMTA2, CIAO3, FAM180B, CDH23, GIMAP1, PIK3AP1, IGKV1-12, TLR6, TTYH3,
MZB1, IGLV1-51, FOXK1, H4C9, SYNE3, ANAPC2, MAST3, IGHG3, NCOR2, MLYCD, TRBC2, IL9RP3, ATG2A, HCK, RNPEPL1, BANP, TRAPPC12, FBXL14, GRIFIN, RBM14-RBM4, DBNL, SRCAP, SCARF1, BRD1, JAML
